# hereditary spastic paraplegia 63

Organism: Saccharomyces cerevisiae S288C
Source: Alliance of Genome Resources disease annotations
Evidence codes: IEA electronic annotation

A hereditary spastic paraplegia that has material basis in mutation in the AMPD2 gene on chromosome 1p13.

Associated genes (2):
- YJL070C (metallo-dependent hydrolase superfamily protein): implicated via orthology, IEA based on AMPD2 (Hsa)
- AMD1 (AMP deaminase): implicated via orthology, IEA based on AMPD2 (Hsa)

Identifier: DOID:0110814
Synonyms: autosomal recessive spastic paraplegia 63; spastic paraplegia 63; SPG63
Parent terms: is a autosomal recessive disease; is a hereditary spastic paraplegia
